muscle contraction
Mus musculus, Gene Ontology annotations

A process in which force is generated within muscle tissue, resulting in a change in muscle geometry. Force generation involves a chemo-mechanical energy conversion step that is carried out by the actin/myosin complex activity, which generates force through ATP hydrolysis.

Identifier: GO:0006936
Parent terms: is a muscle system process
Child terms with annotated genes: smooth muscle contraction (58); striated muscle contraction (165); muscle filament sliding (12)
Aspect: biological process
Evidence codes: IBA biological aspect of ancestor; IDA direct assay; IEA electronic annotation; IGI genetic interaction; IMP mutant phenotype; ISO sequence orthology; ISS sequence or structural similarity; NAS non-traceable author statement; TAS traceable author statement

Genes annotated directly (37):
- Actn2 (actinin alpha 2): acts upstream of or within, TAS PMID:8618961
- Actn3 (actinin alpha 3): acts upstream of or within, TAS PMID:8618961
- Arpin (actin-related protein 2/3 complex inhibitor): acts upstream of or within, IMP PMID:39298260; ISS PMID:39298260
- Cabp7 (calcium binding protein 7): acts upstream of or within, IGI with Cdk5 PMID:38327785; IMP PMID:38327785
- Cacna1s (calcium channel, voltage-dependent, L type, alpha 1S subunit): acts upstream of or within, IMP PMID:4738109; IMP PMID:6708965; IMP PMID:6708966; IDA PMID:8143864 | involved in, ISO
- Cald1 (caldesmon 1): involved in, IEA
- Cdk5 (cyclin dependent kinase 5): acts upstream of or within, IGI with Cabp7 PMID:38327785
- Cert1 (ceramide transporter 1): acts upstream of or within, IMP PMID:19139267
- Clcn1 (chloride channel, voltage-sensitive 1): involved in, ISS; IEA; ISO
- Col6a1 (collagen, type VI, alpha 1): acts upstream of or within, IMP PMID:14625552
- Drd1 (dopamine receptor D1): acts upstream of or within, IMP PMID:17360497
- Fkbp1a (FK506 binding protein 1a): acts upstream of or within, IMP PMID:15289441
- Fkrp (fukutin related protein): acts upstream of or within, IMP PMID:28860175; IMP PMID:31091146
- Glra1 (glycine receptor, alpha 1 subunit): involved in, ISS; IEA; ISO
- Kcnd3 (potassium voltage-gated channel, Shal-related family, member 3): involved in, NAS PMID:21349352
- Kcnip1 (Kv channel-interacting protein 1): involved in, NAS PMID:21349352
- Kcnip2 (Kv channel-interacting protein 2): involved in, ISO
- Mybpc1 (myosin binding protein C, slow-type): acts upstream of or within, TAS PMID:8618961
- Mybpc2 (myosin binding protein C, fast-type): acts upstream of or within, TAS PMID:8618961 | involved in, IEA
- Mybpc3 (myosin binding protein C, cardiac): acts upstream of or within, TAS PMID:8618961
- Myh1 (myosin, heavy polypeptide 1, skeletal muscle, adult): involved in, IBA; IEA
- Myh2 (myosin, heavy polypeptide 2, skeletal muscle, adult): involved in, IBA; ISO
- Myh4 (myosin, heavy polypeptide 4, skeletal muscle): involved in, IBA; ISO
- Myl4 (myosin, light polypeptide 4): involved in, ISO
- Myl6 (myosin, light polypeptide 6, alkali, smooth muscle and non-muscle): involved in, TAS PMID:2304459
- Myl6b (myosin, light polypeptide 6B): involved in, TAS PMID:2304459
- Myom1 (myomesin 1): acts upstream of or within, TAS PMID:8618961
- Myom2 (myomesin 2): acts upstream of or within, TAS PMID:8618961
- Ndufs6 (NADH:ubiquinone oxidoreductase core subunit S6): acts upstream of or within, IMP PMID:22474353
- Ryr1 (ryanodine receptor 1, skeletal muscle): acts upstream of or within, IMP PMID:12704193; IDA PMID:12954602 | involved in, IMP PMID:7515481; IEA
- Stac (src homology three (SH3) and cysteine rich domain): acts upstream of or within, IMP (occurs in diaphragm) PMID:23818578
- Tbx20 (T-box 20): acts upstream of or within, IMP PMID:15843414
- Tmod1 (tropomodulin 1): acts upstream of or within, IMP PMID:20368620 | involved in, IBA
- Tnnt2 (troponin T2, cardiac): acts upstream of or within, IDA PMID:12832403 | involved in, ISO
- Tpm2 (tropomyosin 2, beta): acts upstream of or within, TAS PMID:8618961 | involved in, IBA
- Trim63 (tripartite motif-containing 63): acts upstream of or within, ISO PMID:15601779
- Ttn (titin): acts upstream of or within, IMP PMID:16115818 | involved in, IEA

Genes annotated directly: involved in, IEA; ISO (4):
Chrnb1 Kcnd2 Myl1 Mylpf

Genes annotated directly: involved in, IBA (11):
- Tpm3 (tropomyosin 3, gamma)
- Lmod1 (leiomodin 1 (smooth muscle))
- Tmod2 (tropomodulin 2)
- Myh8 (myosin, heavy polypeptide 8, skeletal muscle, perinatal)
- Tmod3 (tropomodulin 3)
- Myh13 (myosin, heavy polypeptide 13, skeletal muscle)
- Tpm4 (tropomyosin 4)
- Tmod4 (tropomodulin 4)
- Lmod3 (leiomodin 3 (fetal))
- Lmod2 (leiomodin 2 (cardiac))
- Myh3 (myosin, heavy polypeptide 3, skeletal muscle, embryonic)

Genes annotated directly: involved in, ISO; IEA (4):
Acta2, Hsbp1, Myh6, Myh7

Complexes and other annotated entities (1):
- Kv4.3-KChIP1 channel complex: involved in, NAS PMID:21349352

Further genes annotated to more specific terms (202):
3425401B19Rik, Abcc9, Actc1, Adrb2, Agt, Aldoa, Ank2, Apbb1, Apbb2, Arg2, Ark2n, Atp1a3, Atp1b1, Atp2b4, Atp8a2, Bbs2, Bdkrb2, Ca3, Cacna1c, Cacna1d, Cacna1g, Cacna2d1, Cacnb2, Camk2d, Casq2,
Cav3, Ccdc78, Cd38, Chrm3, Chrna1, Chrnb2, Chrnb4, Chrnd, Chrne, Chrng, Comp, Csrp3, Cxcr4, Ddit3, Dlg1, Dmd, Dmpk, Drd2, Edn1, Edn2, Edn3, Ednra, Ednrb, Eef2, Fam3a,
Fkbp1b, Gaa, Gdnf, Gja5, Gpd1l, Grip2, Grk2, Gsn, Homer1, Hsp90aa1, Htr1d, Htr2a, Htr2b, Htr7, Jsrp1, Kcna5, Kcne1, Kcne2, Kcne3, Kcne4, Kcne5, Kcnh2, Kcnj2, Kcnj5, Kcnj8,
Kcnma1, Kcnn2, Kcnq1, Klk1b1, Large1, Map2k3, Map2k6, Mb, Met, Mkks, Mtor, Myh11, Myh14, Myl2, Myl3, Myl9, Mylk, Mylk2, Nedd4l, Neurog1, Nkx2-5, Nos1, Npy1r, Nup155, P2rx2,
P2rx3, Pde4d, Pgam2, Pik3ca, Pkp2, Pla2g6, Ppp1r13l, Psen2, Ptger3, Rap1gds1, Rcsd1, Rock2, Rpl10, Rpl10a, Rpl11, Rpl12, Rpl13, Rpl13a, Rpl14, Rpl15, Rpl17, Rpl18, Rpl18a, Rpl19, Rpl21,
Rpl23, Rpl23a, Rpl24, Rpl26, Rpl27, Rpl27a, Rpl28, Rpl29, Rpl30, Rpl31, Rpl32, Rpl34, Rpl35, Rpl35a, Rpl36, Rpl36a, Rpl37, Rpl37a, Rpl38, Rpl39, Rpl3l, Rpl4, Rpl41, Rpl5, Rpl6,
Rpl7, Rpl7a, Rpl8, Rpl9, Rplp0, Rplp1, Rplp2, Ryr2, Ryr3, Scn11a, Scn1a, Scn1b, Scn2b, Scn3b, Scn4b, Scn5a, Scnn1b, Selenon, Sgcd, Slc8a1, Slc9a1, Smad5, Smpd3, Snta1, Srsf1,
Sstr2, Stac2, Stac3, Sulf1, Sulf2, Synm, Tacr1, Tacr2, Tcap, Tifab, Tnnc1, Tnnc2, Tnni1, Tnni2, Tnni3, Tnnt1, Tnnt3, Tpcn2, Tpm1, Trpa1, Trpv1, Tshz3, Uba52, Uty, Vegfb,
Vps54, Zfas1
